neural crest cell migration
Homo sapiens, Harmonizome dataset GO Biological Process Annotations 2025

The characteristic movement of cells from the dorsal ridge of the neural tube to a variety of locations in a vertebrate embryo. (Gene Ontology, GO_0001755)

Link: http://amigo.geneontology.org/amigo/term/GO:0001755
Set type: biological process
Association: gene-biological process associations from curated gene annotations
Measurement: association by literature curation

Genes (36):
- CORO1C (coronin 1C)
- ERBB4 (erb-b2 receptor tyrosine kinase 4)
- FN1 (fibronectin 1)
- FOLR2 (folate receptor beta)
- GDNF (glial cell derived neurotrophic factor)
- HTR2B (5-hydroxytryptamine receptor 2B)
- NRP1 (neuropilin 1)
- NRTN (neurturin)
- PHACTR4 (phosphatase and actin regulator 4)
- PHOX2B (paired like homeobox 2B)
- PITX2 (paired like homeodomain 2)
- RADIL (Rap associating with DIL domain)
- SEMA3A (semaphorin 3A)
- SEMA3B (semaphorin 3B)
- SEMA3C (semaphorin 3C)
- SEMA3D (semaphorin 3D)
- SEMA3E (semaphorin 3E)
- SEMA3F (semaphorin 3F)
- SEMA3G (semaphorin 3G)
- SEMA4A (semaphorin 4A)
- SEMA4B (semaphorin 4B)
- SEMA4C (semaphorin 4C)
- SEMA4D (semaphorin 4D)
- SEMA4F (ssemaphorin 4F)
- SEMA4G (semaphorin 4G)
- SEMA5A (semaphorin 5A)
- SEMA5B (semaphorin 5B)
- SEMA6A (semaphorin 6A)
- SEMA6B (semaphorin 6B)
- SEMA6C (semaphorin 6C)
- SEMA6D (semaphorin 6D)
- SEMA7A (semaphorin 7A (JohnMiltonHagen blood group))
- SHH (sonic hedgehog signaling molecule)
- SOX10 (SRY-box transcription factor 10)
- SOX8 (SRY-box transcription factor 8)
- TBX1 (T-box transcription factor 1)
